# lcp1

Organism: Homo sapiens
Source: Harmonizome dataset GeneRIF Biological Term Annotations
Set type: biological term
Association: gene-biological term associations from literature-supported statements describing functions of genes
Measurement: association by literature curation

lymphocyte cytosolic protein 1 (L-plastin). Plastins are a family of actin-binding proteins that are conserved throughout eukaryote evolution and expressed in most tissues of higher eukaryotes. In humans, two ubiquitous plastin isoforms (L and T) have been identified. Plastin 1 (otherwise known as Fimbrin) is a third distinct plastin isoform which is specifically expressed at high levels in the small intestine. The L isoform is expressed only in hemopoietic cell lineages, while the T isoform has been found in all other normal cells of solid tissues that have replicative potential (fibroblasts, endothelial cells, epithelial cells, melanocytes, etc.). However, L-plastin has been found in many types of malignant human cells of non-hemopoietic origin suggesting that its expression is induced accompanying tumorigenesis in solid tissues. [provided by RefSeq, Jul 2008] (NCBI Entrez Gene Database, 3936)

Genes (5):
- CXCL12 (C-X-C motif chemokine ligand 12)
- LCP1 (lymphocyte cytosolic protein 1)
- PLS3 (plastin 3)
- PPP1R10 (protein phosphatase 1 regulatory subunit 10)
- TOX4 (TOX high mobility group box family member 4)
